Organism: Homo sapiens
Source: DISEASES (Jensen lab), knowledge channel; confidence from 1 to 5

Genes annotated directly: confidence 5, MedlinePlus (4):
- NRG1 (neuregulin 1)
- NRG3 (neuregulin 3)
- SEMA3C (semaphorin 3C)
- SEMA3D (semaphorin 3D)

Genes annotated directly: confidence 5, MedlinePlus | confidence 4, UniProtKB-KW (6):
- EDN3 (endothelin 3)
- EDNRB (endothelin receptor type B)
- GDNF (glial cell derived neurotrophic factor)
- NRTN (neurturin)
- RET (ret proto-oncogene)
- SOX10 (SRY-box transcription factor 10)

Genes annotated directly: confidence 4, UniProtKB-KW (4):
KIFBP, ZEB2, ECE1, L1CAM

Further genes annotated to more specific terms (1):
- RMRP (RNA component of mitochondrial RNA processing endoribonuclease)

Term: Hirschsprung's disease
A megacolon that is characterized by a blockage of the large intestine due to improper muscle movement in the bowel.
Identifier: DOID:10487
Synonyms: aganglionic megacolon; colonic aganglionosis; congenital intestinal aganglionosis; congenital megacolon; Hirschsprung disease; Hirschsprungs disease
Parent terms: is a megacolon; is a Digestive System Abnormalities
Child terms with annotated genes: Mowat-Wilson syndrome (1); cartilage-hair hypoplasia (1)
